# hypotrichosis 6

Organism: Xenopus tropicalis
Source: Alliance of Genome Resources disease annotations
Evidence codes: IEA electronic annotation

A hypotrichosis that has material basis in a autosomal recessive mutation of the DSG4 gene on chromosome 18q12.1.

Associated genes (1):
- dsg1 (desmoglein 1): implicated via orthology, IEA based on DSG4 (Hsa), Dsg4 (Mmu)

Identifier: DOID:0110703
Synonyms: DSG4-RELATED CONDITION; HTL; HYPT6; LAH; LAH1; localized hypotrichosis, autosomal recessive
Parent terms: is a autosomal recessive disease; is a hypotrichosis
